obsolete cell motility involved in camera-type eye morphogenesis
Danio rerio, ZFIN single-gene phenotypes, by affected structure or process

OBSOLETE. Any process involved in the controlled self-propelled movement of a cell that results in translocation of the cell from one place to another and contributes to the physical shaping or formation of the camera-type eye.

Identifier: GO:0003411
Aspect: biological process

Genes whose perturbation gives this phenotype (1):
- lama1 (laminin subunit alpha 1): (disrupted) lama1<uw1/uw1> ZDB-PUB-160625-6
